MutSalpha complex binding
Rattus norvegicus, Gene Ontology annotations

Binding to a MutSalpha mismatch repair complex.

Identifier: GO:0032407
Parent terms: is a mismatch repair complex binding
Aspect: molecular function
Evidence codes: IEA electronic annotation; ISO sequence orthology

Genes annotated directly (7):
- Atr (ATR checkpoint kinase): enables, IEA; ISO
- Mcm8 (minichromosome maintenance 8 homologous recombination repair factor): enables, IEA; ISO
- Mcm9 (minichromosome maintenance 9 homologous recombination repair factor): enables, ISO
- Mlh1 (mutL homolog 1): contributes to, ISO
- Mutyh (mutY DNA glycosylase): enables, ISO
- Pms2 (PMS1 homolog 2, mismatch repair system component): contributes to, IEA; ISO
- Trex1 (three prime repair exonuclease 1): enables, IEA; ISO
